Organism: Mus musculus
Source: miEAA, miRTarBase mature

microRNAs (5):
mmu-miR-30e-5p, mmu-miR-509-5p, mmu-miR-511-5p, mmu-miR-5113, mmu-miR-532-5p

microRNA set: Pdzd8
